# RUNX2 (RUNX family transcription factor 2)

Organism: Homo sapiens
Source: ChEA3 tissue library, innate immunity
Content: genes co-expressed with the factor in samples of this tissue

Co-expressed genes (300):
CCDC50, AC008984.6, KRT8P5, FHIP1A, PACSIN1, NOTCH4, GRAMD1B, ERN1, IRF8, RP11-203M5.6, LILRA4, NIBAN3, PPM1J, SCAMP5, OGT, SHD, SMPD3, GUCY2D, CDHR5, DERL3, SLC12A3, ITM2C, OFD1, SLC25A47P1, PLD4,
RP11-248C1.3, NR5A1, RP11-100G15.10, CCDC183, TMIGD2, MZB1, LDC1P, TRAF4, RAP1GAP2, PFKFB2, CARD11, AZIN2, LRRC36, ZDHHC17, PLVAP, HERPUD1, AC007386.3, LRCOL1, CLIC3, RGS7, MSL2, KCNK17, SERPINF1, CRYM, CARMIL2,
IRF4, RASD1, PTCRA, ABHD15, VIPR2, PLEKHD1, EPHA2, HNRNPA1L2, CBFA2T3, CIB2, CH507-42P11.8, LAMP5, MTND4P15, PLXNA4, TARBP1, ANKRD53, OR3A3, SIDT1, ARL5C, CUX2, ASIP, MRPS31P5, ATOSA, SLC23A1, IL18R1,
LCNL1, BNIP3P41, LTK, DRD4, LIME1, RPS6KA4, AOX3P, SCT, PTGDS, UGCG, AOX2P, INPP4A, SLC15A4, P2RX2, RHEX, RP11-258C19.4, ZFAT, SLC7A6, CCDC186, OVOS2P, PDPK2P, KCNK1, PLAC8, MTCO3P29, TTC24,
FCHSD2, SEPTIN1, MMP23B, HNRNPA1P49, NFATC2IP, HSPE1P18, MYO15B, TEP1, RP11-100G15.7, SPIB, BTAF1, ZNF852, RPS24P17, RP4-673D20.4, CBX4, LCN12, COL26A1, PRKCB, SMIM5, RASGRP2, TCF4, SLA2, USP24, WDFY2, ULK1,
COBLL1, CLCN5, PLCXD2, PIK3CD, NEFLP1, TTC39A, GZMB, PHEX, DNHD1, ERLN, SRRM2, SLC9C2, SIRPB3P, SPNS3, HRNR, MTCO3P44, MASP2, GNG7, PBX2, CCDC188, SRSF6, MAPKAPK2, LIMD1, ZP1, RP11-731D1.3,
H2AC9P, CFAP119, PABPN1L, TSEN54, NGLY1, KRT71, CD2AP, POLB, TXNDC5, LRRC26, IGHD2-2, TSPAN1, TNFRSF21, LLNLF-191E4.2, SLC4A3, MMRN1, KCNK10, IRF7, RP11-357E16.1, VAMP1, MTMR1, MRPS31P4, SCML2, CLEC4C, UBE2J1,
P2RX1, ATP2A3, AC006978.6, ENTPD4, KCTD19, CCNL1, BCL7A, IDH3A, CCDC69, EPHB1, CDC14A, SLC13A2, KIRREL3, KCNK16, KLHL33, AJAP1, CPLX1, LENG8, RP11-356M20.1, MTND4LP7, MEF2D, SLC32A1, KRR1P1, RP11-703I16.2, L3MBTL3,
LDLRAD2, N4BP2, RSKR, MTND3P23, AC087163.2, FAM217A, KCNA5, BSPRY, SUZ12P1, MBL3P, EP400P1, RABGAP1L, MDN1, SEPTIN6, STK11IP, GP5, BCL11A, CCR3, RBM38, XKRY, DCK, TP53I13, SDR42E1P5, MAP4K1, ARK2N,
PHC3, OTULIN, AVPR2, NUP210, MTATP6P29, MTND3P5, AF011889.5, BLNK, AKNA, ADGRG5, MED26, RP11-545M17.2, U2AF1, PRMT2IP, RPS3A, SEL1L3, IGHVIII-76-1, CTD-2010I16.1, COL6A4P2, ARHGAP27, CSN1S1, NBPF10, PHGR1, ABCA2, RP4-799P18.5,
PRYP1, RP11-22B23.1, CEP128, DAPK2, AP000347.2, NPM1P25, HOXB3, FBXO41, GMPPB, SPCS1, OR13E1P, AGER, RPS11, PHYKPL, AMIGO3, CA8, TSSK4, FLT3, AC141586.5, H3-3B, MRE11, DLGAP3, XKRYP7, UBTFL2, RGL4,
REPIN1, MMP23A, AMN, ZBTB33, IL3RA, RP4-816N1.8, NAPSB, ANTXRL, RP11-504P24.3, IKZF1, SLC7A5, KCNG2, DDX5, RP11-330H6.5, SEC31B, PROC, SECISBP2, SH2D7, C12orf75, NSUN5P1, RPS27, RP11-927P21.11, DHTKD1, TPT1, ZNF789
